GO term: unfolded protein holdase activity
Species: Schizosaccharomyces pombe
Database: Gene Ontology annotations
Description: A protein carrier activity that binds to a protein in an unfolded state and escorts it to an acceptor molecule or to a specific location. The unfolded protein carrier prevents aggregation of the target protein while its being delivers to its final destination.
Identifier: GO:0140309
Synonyms: holdase; holdase-carrier chaperone; unfolded protein carrier activity
Parent terms: is a protein carrier activity
Aspect: molecular function
Evidence codes: IDA direct assay; ISO sequence orthology

Genes annotated directly (5):
- atp23 (peptidase Atp23): enables, ISO (has input atp6; has input atp9; occurs in mitochondrial intermembrane space; part of mitochondrial proton-transporting ATP synthase complex assembly) PMID:17135288
- atp10 (F1-F0 ATPase assembly protein): enables, ISO (has input atp6; has input atp9; occurs in matrix side of mitochondrial inner membrane; part of mitochondrial proton-transporting ATP synthase complex assembly) PMID:17135288
- pmp20 (thioredoxin-related chaperone Pmp20): enables, IDA PMID:20356456
- atp12 (F1-ATPase chaperone Atp12): enables, ISO (has input atp1) PMID:14701807
- hsp16 (heat shock protein Hsp16): enables, IDA (part of cellular response to unfolded protein) PMID:16055437

Genes annotated directly: enables, ISO (4):
tim13, tim8, tim9, tim10
